tendon development
Danio rerio, Gene Ontology annotations

The process whose specific outcome is the progression of a tendon over time, from its formation to the mature structure. A tendon is a fibrous, strong, connective tissue that connects muscle to bone or integument and is capable of withstanding tension. Tendons and muscles work together to exert a pulling force.

Identifier: GO:0035989
Parent terms: is a connective tissue development
Child terms with annotated genes: tendon formation (5)
Aspect: biological process
Evidence codes: IBA biological aspect of ancestor; IGI genetic interaction; IMP mutant phenotype

Genes annotated directly (3):
- comp (cartilage oligomeric matrix protein): acts upstream of or within, IMP PMID:36452329 | involved in, IBA
- hnrnpul1l (heterogeneous nuclear ribonucleoprotein U-like 1 like): acts upstream of or within, IGI with ZFIN:ZDB-GENO-221118-3 PMID:35325113
- thbs4b (thrombospondin 4b): acts upstream of or within, IGI with ZFIN:ZDB-GENO-080130-1, ZFIN:ZDB-MRPHLNO-140905-1 PMID:24941943; IMP PMID:24941943

Further genes annotated to more specific terms (5):
scxb ebf1a scxa ebf3a cyp26b1
